Organism: Homo sapiens
Source: miEAA, miRWalk GO mature

microRNAs (8):
- hsa-miR-335-5p
- hsa-let-7i-5p
- hsa-let-7i
- hsa-miR-21-5p
- hsa-miR-26b-5p
- hsa-miR-1-3p
- hsa-miR-124-3p
- hsa-miR-146a-5p

microRNA set: GO0002282 microglial cell activation involved in immune response
